Organism: Drosophila melanogaster
Source: Gene Ontology annotations
Aspect: biological process
Evidence codes: IMP mutant phenotype

Genes annotated directly (1):
- me31B (maternal expression at 31B): involved in, IMP PMID:11546740

Further genes annotated to more specific terms (4):
tud, aub, Mov10, Rox8

GO term: positive regulation of post-transcriptional gene silencing
Any process that increases the frequency, rate or extent of the inactivation of gene expression by a posttranscriptional mechanism.
Identifier: GO:0060148
Synonyms: positive regulation of posttranscriptional gene silencing
Parent terms: is a positive regulation of biological process; is a regulation of post-transcriptional gene silencing
Regulates: positively regulates post-transcriptional gene silencing
Child terms with annotated genes: positive regulation of post-transcriptional gene silencing by RNA (4)
